# recurrent muscle twitches (symptom)

Organism: Homo sapiens
Source: Enrichr library DisGeNET
Set type: genes associated with a disease
Resource: https://www.disgenet.org

Genes (11):
- CD24 (CD24 molecule)
- DNAJC13 (DnaJ heat shock protein family (Hsp40) member C13)
- ECT2 (epithelial cell transforming 2)
- HTR2A (5-hydroxytryptamine receptor 2A)
- MAP2K7 (mitogen-activated protein kinase kinase 7)
- OFCC1 (orofacial cleft 1 candidate 1 (pseudogene))
- PRKCI (protein kinase C iota)
- PROM1 (prominin 1)
- SIX1 (SIX homeobox 1)
- VIM (vimentin)
- VPS13A (vacuolar protein sorting 13 homolog A)
